Respirovirus Infections
Homo sapiens, Rat Genome Database disease ontology annotations

Infections with viruses of the genus RESPIROVIRUS, family PARAMYXOVIRIDAE. Host cell infection occurs by adsorption, via HEMAGGLUTININ, to the cell surface.

Identifier: DOID:9008225
Synonyms: Respirovirus infectious disease
Parent terms: is a Paramyxoviridae Infections
Evidence codes: ISO sequence orthology

Genes annotated directly (4):
- CCL28 (C-C motif chemokine ligand 28): ISO PMID:17954569
- CCR5 (C-C motif chemokine receptor 5): ISO PMID:17641009
- MMP9 (matrix metallopeptidase 9): ISO PMID:16816895
- PPIA (peptidylprolyl isomerase A): exacerbates, ISO PMID:28594325
